abnormal birth body size
Mus musculus (genes given as human orthologs), Harmonizome dataset MPO Gene-Phenotype Associations

anomaly in average body size at birth compared to controls (Mammalian Phenotype Ontology, MP_0009701)

Link: http://www.informatics.jax.org/searches/Phat.cgi?id=MP:0009701
Set type: phenotype
Association: gene-phenotype associations from phenotyping studies of knockout mice
Measurement: association by various assays depending on phenotype

Genes (166):
ERCC1, IFT25, TET1, FGFRL1, ERRFI1, BBS12, FAT4, PPP1R15B, DSE, BNC2, HIPK2, JAK1, SC5D, EIF4E2, EPAS1, NES, MNT, SLC4A4, SYNE1, GSC, IGFBP4, SEC23B, BRCA2, NCOA6, MAD2L2,
DNMT3B, PKDCC, ELOVL1, SLC18A2, BBS4, STXBP3, UROS, ROR2, PIK3CB, IRS2, PLAGL1, ESR1, APEX2, BMP7, ADRA2B, BBS2, OPA3, AZIN1, FGFR2, BCL11B, PAPPA2, HSD17B2, IRS1, GGA3, MYC,
ESRRG, CNOT3, PFDN1, HMGA2, CITED1, FKRP, HELLS, LRP6, HNRNPD, PAX6, GLG1, PDPK1, DNAJC6, IGF1R, FGF18, CEBPA, DACT1, USF2, TBX18, NIPBL, DHCR7, UBR4, CASP9, SMAD7, NEK1,
WDR48, UTF1, SLC34A1, GLIS3, RRAGA, PTP4A2, GRID2, CHD2, PDS5B, YY1, PEX7, FREM2, GRB10, TSN, ILF3, IGF2BP1, DNM2, ANK1, DUSP16, PKNOX1, CDO1, HDAC2, DYM, GDF5, CYP7A1,
ILK, MAPK6, GNAS, BBS1, STIM1, RUNX2, SOX11, SMARCAD1, CLIC4, SP3, DHRS3, ALKBH1, ABHD5, TCF7L2, SLC7A7, RND3, RFX3, SNRPN, PYGO2, IGF2R, PAPPA, DGAT2, GGA2, NABP2, KDM6A,
PDS5A, DGKD, DSG4, MYCBP2, DMTF1, BUB1, PAX7, BAZ1B, GBA1, POLB, KMT2A, XIRP2, RASA3, LLGL2, SLC4A2, LIN28A, KRT16, RAD23B, PIKFYVE, NRDC, PGF, NEK7, CLP1, GHR, ADRM1,
CYLD, XPNPEP1, IFT80, RYR1, GGA1, CHST14, ERBB3, SHOX2, FOXJ1, DOCK1, IGF2, KIF1A, SLC17A6, ABCA12, IGF1, HAT1
